microRNA set: negative regulation of tumor necrosis factor-mediated signaling pathway (GO:0010804)
Species: Mus musculus
Database: miEAA, GO Annotations mature

microRNAs (1):
- mmu-miR-24-3p
